Set: lines
Species: Homo sapiens
Database: Harmonizome dataset GeneRIF Biological Term Annotations
Set type: biological term
Association: gene-biological term associations from literature-supported statements describing functions of genes
Measurement: association by literature curation

Genes (1804):
AASDH, AATF, ABCB1, ABCB4, ABCC1, ABCC2, ABCC4, ABCC6, ABCG2, ABHD6, ABI3BP, ABL1, ACAT1, ACD, ACHE, ACKR3, ACLY, ACO1, ACOX3, ACSS2, ACTN4, ACVR1, ADAM10, ADAM12, ADAM15,
ADAM17, ADAM9, ADAMTS1, ADAMTS10, ADAMTS13, ADAMTS4, ADAMTS5, ADAMTS9, ADAP1, ADARB1, ADCYAP1R1, ADGRB1, ADGRE5, ADIPOQ, ADIPOR1, ADIPOR2, ADM, ADORA2B, ADORA3, ADPGK, ADRA1B, ADRB1, ADRB2, AEBP1, AFF1,
AGAP2, AGER, AGO2, AGR2, AHR, AICDA, AIFM1, AIM2, AIPL1, AKR1B1, AKR1B10, AKR1C3, AKT1, AKT2, AKT3, ALCAM, ALDH1A1, ALDH1A2, ALK, ALOX5, ALPI, AMACR, AMER2, ANG, ANGPT1,
ANGPTL4, ANP32CP, ANPEP, ANXA1, ANXA2, ANXA5, APAF1, APC, APEX1, APOA1, APOBEC3G, APOC3, APOD, APOE, APP, AQP1, AQP3, AQP4, AQP5, AQP9, AR, ARAP1, AREG, ARFGEF1, ARHGAP21,
ARHGAP29, ARHGEF15, ARHGEF2, ARNT, ARPC1B, ARSA, ASCL1, ASH2L, ASNS, ASPH, ATF2, ATF4, ATM, ATN1, ATP1B1, ATP2B4, ATP7B, ATR, ATRX, ATXN3, AURKA, AURKB, AUTS2, AXL, B2M,
B3GNT5, B3GNT8, B4GALNT1, BABAM2, BACE1, BACH2, BAD, BAG3, BAK1, BATF2, BAX, BBC3, BCAR3, BCAR4, BCL2, BCL2A1, BCL2L1, BCL2L11, BCL2L2, BCL6, BDH1, BDH2, BDNF, BECN1, BEX2,
BHLHE40, BIK, BIN1, BIRC2, BIRC3, BIRC5, BIRC7, BLK, BLM, BMI1, BMP2, BMP4, BMP5, BMP6, BMP7, BMPR1A, BMPR1B, BMPR2, BNIP3, BNIP3L, BPIFA4P, BRAF, BRAP, BRCA1, BRCA2,
BRD4, BRIP1, BSG, BTG2, BUD23, C1GALT1C1, C1QBP, C5, CA9, CACNA1E, CACNA2D3, CADM1, CAGE1, CALB2, CALR, CAMK2A, CAMK2B, CAMKK2, CAMP, CAPN2, CASP3, CASP5, CASP7, CASP8, CASP9,
CASR, CAT, CAV1, CAVIN1, CAVIN2, CAVIN3, CBS, CCDC26, CCKBR, CCL2, CCL21, CCL5, CCN1, CCNA1, CCNA2, CCNB1, CCND1, CCND3, CCNE1, CCNT1, CCR2, CCR3, CCR5, CCR7, CD19,
CD1D, CD209, CD226, CD24, CD247, CD274, CD276, CD28, CD300LF, CD302, CD33, CD34, CD36, CD38, CD3D, CD3G, CD40, CD40LG, CD44, CD46, CD70, CD74, CD81, CD82, CDA,
CDC25A, CDC25C, CDC42, CDC7, CDCP1, CDH1, CDH13, CDH2, CDH3, CDH5, CDK1, CDK16, CDK3, CDK4, CDK5, CDK6, CDK8, CDKL3, CDKN1A, CDKN1B, CDKN1C, CDKN2A, CDKN2B, CDX1, CDX2,
CEACAM1, CEACAM5, CEACAM6, CEBPB, CEBPD, CELF1, CENPH, CES2, CETP, CFL1, CFLAR, CFTR, CGB3, CHD1L, CHEK1, CHEK2, CHFR, CHI3L1, CHKA, CHMP3, CHP2, CHPT1, CHRNA5, CHRNA7, CHUK,
CIITA, CIP2A, CLDN1, CLDN6, CLDN9, CLIC1, CLSPN, CMTM5, CNDP2, CNKSR1, CNR1, COIL, COL1A1, COL1A2, COL9A1, COMMD1, COPS5, COX15, CRABP1, CRBN, CREB3L4, CREBZF, CRIP2, CRK, CRKL,
CSF1, CSF2, CSMD1, CSNK2A1, CST6, CTAG1B, CTBP2, CTCF, CTCFL, CTH, CTHRC1, CTLA4, CTNNA1, CTNNB1, CTNNBIP1, CTNND1, CTSB, CTSD, CTSL, CUL4B, CUL5, CUX1, CX3CR1, CXADR, CXCL1,
CXCL10, CXCL11, CXCL12, CXCL13, CXCL16, CXCL5, CXCL8, CXCL9, CXCR1, CXCR2, CXCR3, CXCR4, CYBA, CYBB, CYP11A1, CYP19A1, CYP1A1, CYP1B1, CYP24A1, CYP26A1, CYP27B1, CYP2E1, CYP2J2, CYP3A4, CYSLTR2,
DAB2IP, DAOA, DAPK1, DAXX, DBNL, DCC, DCK, DCN, DDAH1, DDAH2, DDB1, DDIT3, DDT, DDX39A, DDX4, DDX53, DEFA6, DEFB1, DEFB103B, DEK, DELEC1, DEPDC1B, DICER1, DISC1, DKK1,
DKK3, DLC1, DLEC1, DLG3, DLGAP5, DLK1, DLL1, DLL4, DMTF1, DNAJB1, DNMT1, DNMT3A, DNMT3B, DOCK2, DOK1, DPP4, DPP8, DPP9, DRAM1, DRD1, DRD2, DSG2, DSG3, DUOX2, DUOXA2,
DUSP1, DUSP4, DUSP6, DYRK1A, E2F1, E2F3, E2F6, E4F1, ECI1, EDC4, EDN1, EDN2, EDN3, EDNRB, EEF1A1, EEF1A2, EFNA1, EGF, EGFR, EGLN3, EGR1, EGR2, EHMT2, EID1, EIF2AK2,
EIF2B4, EIF2S1, EIF3A, EIF4E, EIF4EBP1, EIF4G1, EIF6, ELAVL1, ELK1, ELOC, EMD, EMILIN2, EMP3, EN2, ENAH, ENG, ENTPD1, ENTPD5, EP300, EPAS1, EPC1, EPCAM, EPHA2, EPHB2, EPHB4,
EPHB6, EPO, EPOR, EPS8, ERAP1, ERAP2, ERBB2, ERBB3, ERBB4, ERCC1, ERCC2, ERCC6, EREG, ERG28, ERRFI1, ERVW-1, ESR1, ESR2, ESRRA, ESRRG, ETS1, ETV1, ETV6, EWSR1, EXO1,
EYA2, EZH2, EZR, F2, F2R, F2RL1, F2RL3, F3, F7, FABP7, FADS1, FAH, FANCA, FANCC, FANCD2, FANCI, FAS, FASLG, FASN, FBXO32, FBXW7, FCER2, FCGR2A, FCGR3A, FCRL5,
FCRLA, FCRLB, FDCSP, FER, FES, FGF19, FGF2, FGF4, FGF7, FGFR1, FGFR2, FGFR3, FGFR4, FGFRL1, FH, FHIT, FHL1, FHOD1, FIP1L1, FKBP1A, FLCN, FLI1, FLNA, FLOT1, FLOT2,
FLT1, FLT3, FLT4, FMNL1, FMR1, FMR1NB, FN1, FOLH1, FOS, FOSL1, FOXA1, FOXA2, FOXF1, FOXM1, FOXN3, FOXO1, FOXO3, FOXO4, FOXP3, FRK, FRMD6, FTH1, FURIN, FUT3, FUT6,
FXN, FZD3, G0S2, G6PD, GAB1, GADD45A, GADD45G, GAL, GALC, GALNT14, GALR1, GAPDH, GAS1, GAS6, GATA1, GATA2, GATA3, GATA4, GATA6, GBP5, GDAP1, GDF15, GDF2, GFOD3P, GGA3,
GGCX, GHR, GHRL, GHSR, GIPC1, GJA1, GJB1, GJD3, GLI1, GLI2, GLO1, GLP2R, GLRX2, GLS, GLS2, GMNN, GNA15, GNAQ, GNAS, GNL3, GNRH1, GOLM1, GOLPH3, GP1BB, GPC3,
GPC5, GPI, GPLD1, GPNMB, GPR17, GPR55, GPRC5A, GRAMD4, GRB2, GREM1, GRIA2, GRM1, GRN, GRP, GRPR, GSK3A, GSK3B, GSN, GSS, GSTP1, GZMB, H1-10, H2AX, H3-4, H3C15,
H4C16, HAMP, HAP1, HAVCR2, HAX1, HBB, HDAC1, HDAC2, HDAC8, HDGF, HECA, HES1, HGF, HIC1, HIF1A, HJV, HK2, HLA-A, HLA-DRB1, HLA-E, HLA-F, HLA-G, HLCS, HMBS, HMGA1,
HMGB1, HMGCR, HMMR, HMOX1, HMOX2, HNF1A, HNF1B, HNRNPA2B1, HNRNPA3, HNRNPK, HOTAIR, HOXA9, HOXA@, HOXB4, HOXB7, HOXB9, HPRT1, HRAS, HSD11B1L, HSD17B1, HSD17B2, HSF1, HSP90AA1, HSPA1A, HSPA4,
HSPA5, HSPA8, HSPA9, HSPB1, HSPB8, HTR1A, HTR1B, HTR2A, HTRA2, HTRA3, HTRA4, HTT, HUNK, HYOU1, IBSP, ICAM1, ICOSLG, ID1, ID2, ID4, IDE, IDH1, IDO1, IFI44L, IFIH1,
IFITM1, IFNA1, IFNA2, IFNAR1, IFNAR2, IFNB1, IFNG, IFNGR1, IFNL1, IFNL2, IGF1, IGF1R, IGF2, IGF2BP1, IGFBP2, IGFBP3, IGFBP7, IGK, IHH, IKBKB, IKZF1, IKZF3, IL10, IL10RA, IL10RB,
IL11, IL12B, IL12RB2, IL13, IL13RA2, IL15, IL18, IL18BP, IL1B, IL2, IL20RA, IL20RB, IL21, IL21R, IL22RA1, IL24, IL26, IL2RA, IL2RB, IL2RG, IL32, IL4, IL5, IL6, IL6R,
ILK, ING1, ING2, ING4, INHA, INHBA, INHBB, INHBC, INPP5D, INPPL1, INS, INSL3, INSR, INTS6, IQGAP1, IRF1, IRF3, IRF4, IRF5, IRS1, ISG15, ITGA2, ITGA2B, ITGA5, ITGA6,
ITGAV, ITGB1, ITGB2, ITGB3, ITGB4, ITGB6, ITIH4, ITM2B, JAG1, JAK1, JAK2, JAK3, JAM3, JMJD1C, JMY, JUN, KAT5, KCNH1, KCNH2, KCNK5, KCNK9, KCNN4, KCNQ1, KDM2A, KDM5B,
KDR, KIDINS220, KIF14, KIN, KIR2DL4, KIR2DS4, KIR2DS5, KIR3DL1, KISS1, KIT, KLF5, KLF6, KLK2, KLK3, KLK4, KLRC2, KLRK1, KMT2A, KRAS, KRT1, KRT8, KRT81, L1CAM, LACRT, LAIR1,
LAMC2, LAMP1, LATS2, LCN2, LEP, LEPR, LGALS1, LGALS2, LGALS3BP, LGALS4, LGMN, LGR5, LHX4, LHX8, LIMK2, LIN28A, LIN28B, LMNA, LMO2, LOX, LOXL2, LPAR1, LPAR2, LPAR3, LPCAT1,
LPP, LRG1, LRIG3, LRP1, LRP1B, LRP8, LRRC26, LRRK2, LSINCT5, LST1, LTF, LUM, LXN, LY75, M6PR, MACC1, MACF1, MAD2L1, MADD, MAF1, MAGEA3, MAGEB1, MAGEB2, MAGED1, MAGT1,
MAL, MAL2, MAP2, MAP2K1, MAP2K4, MAP3K5, MAP3K7, MAP3K8, MAP3K9, MAP4K4, MAPK1, MAPK12, MAPK13, MAPK14, MAPK3, MAPK7, MAPK8, MAPT, MARF1, MAST1, MAST2, MAT1A, MATK, MBD2, MBOAT4,
MBP, MBTPS1, MC1R, MCL1, MCTS1, MDC1, MDK, MDM2, MDM4, MECOM, MED1, MEF2C, MEG3, MEIS1, MELK, MELTF, MEN1, MET, MGAT3, MGAT5, MGLL, MIA3, MICA, MICB, MIF,
MIR1-1, MIR1-2, MIR100, MIR103A1, MIR103A2, MIR106B, MIR107, MIR10A, MIR10B, MIR122, MIR125B1, MIR127, MIR128-1, MIR128-2, MIR129-1, MIR129-2, MIR130A, MIR133A1, MIR133A2, MIR133B, MIR137, MIR141, MIR142, MIR143, MIR145,
MIR146B, MIR148A, MIR149, MIR152, MIR16-1, MIR181A2, MIR182, MIR191, MIR192, MIR194-1, MIR195, MIR196A2, MIR198, MIR199A1, MIR199A2, MIR19A, MIR200B, MIR200C, MIR203A, MIR205, MIR206, MIR21, MIR210, MIR211, MIR215,
MIR218-1, MIR22, MIR221, MIR222, MIR223, MIR224, MIR26A1, MIR26B, MIR27A, MIR28, MIR29A, MIR30A, MIR30D, MIR31, MIR335, MIR338, MIR34A, MIR372, MIR373, MIR375, MIR378A, MIR433, MIR4723, MIR497, MIR5000,
MIR5009, MIR548M, MIR552, MIR573, MIR612, MIR633, MIR663A, MIR7-1, MIR9-1, MIR9-2, MIR93, MIR99A, MIRLET7A1, MIRLET7A2, MITF, MKRN2, MLH1, MLLT1, MMAB, MMP1, MMP11, MMP14, MMP16, MMP2, MMP3,
MMP7, MMP9, MPST, MR1, MRE11, MRRF, MRTFA, MSH2, MSH6, MSLN, MSN, MST1R, MT-ND5, MT-TH, MT-TM, MTA1, MTDH, MTHFR, MTNR1A, MTOR, MTSS1, MTUS1, MUC1, MUC16, MUC17,
MUC2, MUC4, MUC5AC, MUTYH, MYC, MYCN, MYCT1, MYLIP, MYT1L, MZF1, NAA16, NACC1, NANOG, NBN, NCOA1, NCOA3, NCOA4, NCR1, NDRG1, NDRG2, NDUFA13, NDUFS3, NDUFS6, NECTIN2, NEDD4,
NEFL, NELFB, NES, NEUROD1, NEWENTRY, NF1, NF2, NFATC1, NFATC2, NFATC4, NFE2L2, NFIB, NFKB1, NFKB2, NFKBIA, NFKBIZ, NGF, NGFR, NHEJ1, NID1, NID2, NKAIN2, NKX2-1, NKX2-5, NKX3-1,
NME1, NME2, NMU, NOS1, NOS2, NOS3, NOTCH1, NOTCH3, NOX1, NPM1, NPTX1, NPTX2, NPTXR, NPY, NPY2R, NQO1, NQO2, NR0B1, NR0B2, NR1H4, NR1I2, NR3C1, NR4A1, NR4A2, NR6A1,
NRAS, NRF1, NRG1, NRP1, NSD3, NSUN2, NTF3, NTF4, NTN1, NTRK1, NTRK2, NTRK3, NTSR1, NUAK1, NUMA1, NUP214, ODAM, OGG1, OLIG2, OPRL1, OPRM1, ORAI1, OSM, OTX1, OTX2,
OXCT1, OXSR1, OXT, OXTR, P2RX7, P2RY12, PABPC1, PAK1, PAK2, PAK4, PALB2, PAQR5, PAQR7, PAQR8, PARG, PARK7, PARP1, PAWR, PAX3, PAX4, PAX5, PCDH10, PCGEM1, PCK2, PCNA,
PCSK1, PCSK2, PCSK9, PDCD1, PDCD2, PDCD4, PDF, PDGFA, PDGFB, PDGFC, PDGFRA, PDGFRB, PDLIM5, PDPN, PDSS2, PEBP1, PEG10, PEPD, PER2, PERP, PEX26, PEX5, PF4, PFDN4, PFKFB4,
PFN1, PGAM1, PGF, PGK1, PGP, PHF19, PHIP, PHOX2B, PHRF1, PIAS3, PIAS4, PIK3C2A, PIK3C2B, PIK3C3, PIK3CA, PIK3CG, PIK3R1, PIM1, PIM3, PIN1, PINK1, PIP4P1, PIWIL1, PKD1, PKD2,
PKM, PKP2, PLA2G6, PLAAT4, PLAC8, PLAU, PLAUR, PLCG1, PLEK2, PLK1, PLPP5, PLXDC1, PLXNB1, PML, PNPT1, PODXL, POGLUT1, POLG, POLR1B, POLR3B, POLR3K, POT1, POU1F1, POU2AF1, POU3F2,
POU4F2, POU4F3, POU5F1, POU6F1, PPARA, PPARD, PPARG, PPARGC1A, PPM1F, PPP1R13L, PPP1R14A, PPP1R26, PPP2CA, PPP2R1A, PPP2R2A, PPP3CB, PRAME, PRDM1, PRDM2, PRDX1, PRDX5, PRDX6, PREX1, PRKAA1, PRKAA2,
PRKAB1, PRKACA, PRKCA, PRKCB, PRKCD, PRKCH, PRKCI, PRKCZ, PRKD1, PRKDC, PRKG2, PRKN, PRLR, PRMT1, PRMT5, PRNP, PROK1, PROKR1, PROM1, PROX1, PRPF31, PRPF8, PRR5, PRRX1, PRSS8,
PSAP, PSEN1, PSEN2, PSMB5, PSMB7, PSMB9, PSMD10, PSMD9, PTAFR, PTBP1, PTCH1, PTEN, PTENP1, PTGER2, PTGER4, PTGR1, PTGS1, PTGS2, PTH1R, PTHLH, PTK2, PTK2B, PTN, PTOV1, PTP4A3,
PTPN11, PTPN2, PTPN23, PTPRA, PTPRC, PTX3, PVR, PXN, PYCARD, PYGO2, RAB27B, RAB37, RAC1, RAD51, RAF1, RAG2, RALA, RALB, RAN, RAPGEF1, RAPGEF3, RAPGEF4, RARA, RARB, RASA1,
RASSF1, RASSF10, RB1, RBBP7, RBFOX1, RBL2, RBM14, RCHY1, RCN1, RECK, RECQL4, RELA, RELB, REPS1, REST, RET, RGMA, RGMB, RHOA, RHOB, RHOC, RHOD, RHOXF2, RIC3, RICTOR,
RIGI, RIN1, RIPK3, RLN1, RLN2, RNASE3, RNASET2, RND3, RNF113A, RNF138, RNF14, RNU4ATAC, ROBO4, ROCK1, RORA, ROS1, RPL10, RPS19BP1, RPS2, RPS6KA6, RPS6KB1, RRM1, RRM2B, RUNX1, RUNX1T1,
RUNX3, RXRA, RYR1, S100A10, S100A11, S100A14, S100B, S100P, SALL4, SAMD11, SAT1, SAT2, SATB1, SBF1, SCAMP1, SCARB1, SCD, SCNN1A, SDC1, SDC4, SDCBP, SELENOF, SELENOW, SELP, SEMA4D,
SEMA5A, SEMG1, SEPTIN1, SERPINA1, SERPINB4, SERPINB5, SERPINE1, SERPINH1, SERTAD2, SET, SETDB1, SFN, SFRP1, SFRP2, SFRP4, SFRP5, SH2D1A, SH2D3A, SH2D3C, SHC1, SHH, SIRPA, SIRT1, SIRT2, SIX1,
SKP2, SLAMF1, SLC12A5, SLC12A6, SLC16A1, SLC16A4, SLC18A3, SLC19A1, SLC19A2, SLC22A1, SLC22A13, SLC24A2, SLC25A19, SLC25A43, SLC26A1, SLC2A1, SLC30A1, SLC30A10, SLC31A2, SLC38A3, SLC39A1, SLC44A4, SLC4A4, SLC5A5, SLC5A8,
SLC6A1, SLC6A4, SLC7A11, SLC7A5, SLC9A1, SLCO1A2, SLCO1B1, SLCO1B3, SLCO2B1, SLX4, SMAD1, SMAD2, SMAD3, SMAD4, SMAD6, SMARCA2, SMARCA4, SMARCB1, SMC2, SMC4, SMG1, SMN1, SMN2, SNAI1, SNAI1P1,
SNAI2, SNAP47, SNCA, SNCG, SND1, SOCS1, SOCS3, SOCS4, SOD1, SOD2, SORD, SORT1, SOX10, SOX14, SOX15, SOX2, SOX5, SOX9, SP1, SP140, SP4, SPA17, SPHK1, SPI1, SPINK2,
SPINT2, SPN, SPP1, SPRY1, SPRY2, SPSB2, SPTAN1, SPTLC1, SPTLC3, SQSTM1, SRA1, SRC, SREBF1, SRF, SRGN, SS18, SSTR1, SSTR2, SSTR3, SSUH2, SSX4, ST14, ST3GAL3, ST3GAL4, ST3GAL6,
ST6GALNAC2, ST7, ST8SIA2, ST8SIA4, STAT1, STAT2, STAT3, STAT5A, STAT5B, STAT6, STIM1, STK11, STK26, STMN1, STS, STYK1, SUGT1, SULF2, SUMF1, SURF1, SUV39H1, SYK, SYNPO2, SYTL1, TAC1,
TACR1, TAGLN, TAL1, TARDBP, TBK1, TBP, TBPL2, TBX1, TBX21, TBX3, TBXT, TCF3, TCF4, TCF7L2, TCL1A, TCTA, TDP2, TEC, TERC, TERF2, TERT, TEX101, TFAM, TFAP2A, TFDP3,
TFE3, TFF1, TFF3, TFPI, TFR2, TFRC, TG, TGFA, TGFB1, TGFBI, TGFBR3, TGIF1, TGM2, TGM4, TH, THBS2, THY1, TIAM2, TIMP1, TIMP2, TIMP3, TIPE1, TIPE2, TIPRL, TJP1,
TLN1, TLR10, TLR2, TLR3, TLR4, TLR7, TLR8, TLR9, TLX1, TLX2, TMBIM6, TMED1, TMED2, TMEM184C, TMPRSS2, TMSB10, TMSB15A, TMSB15B, TMSB4Y, TNF, TNFAIP1, TNFAIP3, TNFRSF10A, TNFRSF10B, TNFRSF10C,
TNFRSF10D, TNFRSF11A, TNFRSF11B, TNFRSF12A, TNFRSF13B, TNFRSF19, TNFRSF1A, TNFRSF1B, TNFRSF4, TNFRSF8, TNFSF10, TNFSF11, TNFSF13, TNFSF13B, TNFSF14, TNK2, TNNI3, TOP1, TOP2A, TOP2B, TP53, TP53BP1, TP53BP2, TP53INP1, TP73,
TPI1, TPK1, TPM2, TRA, TRAF2, TRAF4, TRAF6, TRAP1, TRG-CCC1-1, TRIB3, TRO, TRPA1, TRPC1, TRPC6, TRPM7, TRPM8, TRPV4, TSC1, TSC2, TSHZ2, TSHZ3, TTC7B, TUBB3, TUSC3, TWIST1,
TXNIP, TYMS, TYR, TYRO3, UBE2Q1, UBE2Q2, UBE2T, UBE3A, UBR5, UEVLD, UHMK1, UHRF1, ULBP2, ULK2, UNC5B, UNG, USP24, USP5, UTS2R, VAV1, VCAN, VCP, VDR, VEGFA, VEGFB,
VEGFC, VEGFD, VGF, VHL, VIM, VIP, VIPR1, VIPR2, VLDLR, VPS4A, VPS4B, VRK2, VSNL1, VTCN1, VTN, VWF, WEE1, WFS1, WIF1, WNK1, WNT1, WNT10B, WNT2B, WNT3, WNT3A,
WNT5A, WNT5B, WNT7A, WNT8A, WNT8B, WRN, WT1, WWOX, XAF1, XIAP, XPA, XPO1, XRCC3, YAP1, YBX1, YBX3, YES1, ZBTB33, ZEB1, ZHX2, ZIC1, ZMIZ1, ZNF148, ZNF195, ZNF217,
ZNF24, ZNF331, ZNF350, ZNF461
